ghrelin system pathway
Homo sapiens, Rat Genome Database Pathway Ontology annotations

Ghrelin is an appetite-stimulating hormone secreted primarily from the stomach in response to fasting that can downregulate energy expenditure and lead to weight increase.

Identifier: PW:0000539
Parent terms: is a peptide and protein hormone signaling pathway; part of energy homeostasis pathway
Evidence codes: TAS traceable author statement

Genes annotated directly (2):
- GHSR (growth hormone secretagogue receptor): TAS PMID:15788704
- GHRL (ghrelin and obestatin prepropeptide): TAS PMID:15788704
